CARPIPRAMINE
Homo sapiens, Probes & Drugs

Targets (15):
- ADRA1A (adrenoceptor alpha 1A): cellular pActivity 4.86
- ADRA2A (adrenoceptor alpha 2A): biochemical pActivity 6.68
- CHRM1 (cholinergic receptor muscarinic 1): cellular pActivity 4.66
- CHRM2 (cholinergic receptor muscarinic 2): biochemical pActivity 5.36
- DRD1 (dopamine receptor D1): biochemical pActivity 7.03
- DRD2 (dopamine receptor D2): biochemical pActivity 8.06
- DRD3 (dopamine receptor D3): biochemical pActivity 7.68
- HRH3 (histamine receptor H3): biochemical pActivity 4.93
- HTR1A (5-hydroxytryptamine receptor 1A): biochemical pActivity 5.55
- KCNH2 (potassium voltage-gated channel subfamily H member 2): biochemical pActivity 5.66
- OPRM1 (opioid receptor mu 1): biochemical pActivity 6.47
- SLC6A2 (solute carrier family 6 member 2): biochemical pActivity 4.93
- SLC6A3 (solute carrier family 6 member 3): biochemical pActivity 5.53
- SLC6A4 (solute carrier family 6 member 4): biochemical pActivity 5.56
- TBXA2R (thromboxane A2 receptor): cellular pActivity 4.61
